GO term: plus-end directed microtubule sliding
Species: Candida dubliniensis CD36
Database: Gene Ontology annotations
Description: The movement of one microtubule along another microtubule, where the motion is directed towards the plus ends of the microtubules.
Identifier: GO:0031535
Parent terms: is a microtubule sliding
Aspect: biological process
Evidence codes: IEA electronic annotation

Genes annotated directly (1):
- KAR3 (Kar3p): acts upstream of or within, IEA
